Organism: Mus musculus
Source: Gene Ontology annotations
Aspect: biological process
Evidence codes: IC inferred by curator; IDA direct assay; IEA electronic annotation; IMP mutant phenotype; ISO sequence orthology; ISS sequence or structural similarity

Genes annotated directly (17):
- Cdh5 (cadherin 5): involved in, IDA PMID:33972531
- Clec14a (C-type lectin domain family 14, member a): involved in, IMP (results in movement of endothelial tip cell) PMID:25745997; IEA
- Ctnnd1 (catenin delta 1): involved in, IDA PMID:33972531
- Efnb2 (ephrin B2): involved in, ISS; IEA; ISO
- Ehd4 (EH-domain containing 4): involved in, IDA PMID:33972531
- Ephb4 (Eph receptor B4): involved in, ISS; IEA; ISO
- Gpld1 (glycosylphosphatidylinositol specific phospholipase D1): involved in, ISS; ISO
- Grem1 (gremlin 1, DAN family BMP antagonist): involved in, IDA PMID:17077323
- Itgb1 (integrin beta 1 (fibronectin receptor beta)): acts upstream of or within, IMP (occurs in retina blood vessel; results in movement of blood vessel endothelial cell) PMID:16424942
- Mia3 (MIA SH3 domain ER export factor 3): involved in, ISO
- Micall1 (microtubule associated monooxygenase, calponin and LIM domain containing -like 1): involved in, IDA PMID:33972531
- Mmrn2 (multimerin 2): involved in, IMP (results in movement of endothelial tip cell) PMID:25745997
- Nrp1 (neuropilin 1): involved in, IMP (part of hindbrain development; occurs in endothelial cell) PMID:23315162; IC (occurs in retina) PMID:24401374
- Pacsin2 (protein kinase C and casein kinase substrate in neurons 2): involved in, IDA PMID:33972531
- Robo1 (roundabout guidance receptor 1): involved in, ISO
- Srf (serum response factor): acts upstream of or within, IMP (occurs in cardiovascular system; results in movement of blood vessel endothelial cell) PMID:18804439 | involved in, IEA; ISO
- Vegfa (vascular endothelial growth factor A): involved in, ISS; IEA; ISO

Genes annotated directly: involved in, IEA; ISO (7):
Adtrp, Akt1, Egr3, Fgf2, Nr4a1, Pik3r3, Slit2

GO term: cell migration involved in sprouting angiogenesis
The orderly movement of endothelial cells into the extracellular matrix in order to form new blood vessels involved in sprouting angiogenesis.
Identifier: GO:0002042
Parent terms: is a blood vessel endothelial cell migration; part of sprouting angiogenesis
